GO term: S-methyltransferase activity
Species: Macaca mulatta
Database: Gene Ontology annotations
Description: Catalysis of the transfer of a methyl group to the sulfur atom of an acceptor molecule.
Identifier: GO:0008172
Parent terms: is a methyltransferase activity
Child terms with annotated genes: methylated-DNA-[protein]-cysteine S-methyltransferase activity (1); thiopurine S-methyltransferase activity (1); methionine synthase activity (1); thiol S-methyltransferase activity (2); betaine-homocysteine S-methyltransferase activity (1); protein-cysteine methyltransferase activity (2)
Aspect: molecular function
Evidence codes: IEA electronic annotation

Genes annotated directly (1):
- BHMT2 (betaine--homocysteine S-methyltransferase 2): enables, IEA

Further genes annotated to more specific terms (7):
TMT1B, DNMT3A, TPMT, KMT2A, MTR, MGMT, TMT1A
